inclusion body myopathy with early-onset Paget disease of bone with or without frontotemporal dementia 1
Saccharomyces cerevisiae S288C, Alliance of Genome Resources disease annotations

An inclusion body myopathy with Paget disease of bone and frontotemporal dementia that has material basis in heterozygous mutation in VCP on chromosome 9p13.3.

Identifier: DOID:0111385
Synonyms: IBMPFD1; inclusion body myopathy with early-onset Paget disease with or without frontotemporal dementia 1; INCLUSION BODY MYOPATHY WITH PAGET DISEASE OF BONE AND FRONTOTEMPORAL DEMENTIA TYPE 1; MSP1; multisystem proteinopathy 1
Parent terms: is a autosomal dominant disease; is a inclusion body myopathy with Paget disease of bone and frontotemporal dementia
Evidence codes: IEA electronic annotation

Associated genes (1):
- CDC48 (AAA family ATPase CDC48): implicated via orthology, IEA based on TER94 (Dme), VCP (Hsa)
